# Red blood cell (erythrocyte), Brain, Melanoma

Organism: Homo sapiens
Source: CellMarker 2.0
Tissue: Brain
Condition: Melanoma

Marker genes (1):
- HBA1 (hemoglobin subunit alpha 1): experiment (PMID 33433612)

Cell Ontology: CL:0000232
Papers: Invasive growth associated with cold-inducible RNA-binding protein expression drives recurrence of surgically resected brain metastases. Neuro-oncology 2021 (PMID 33433612)
